Gene list: Human parechovirus 8 VP3
Species: Homo sapiens
Database: Enrichr library Virus-Host PPI P-HIPSTer 2020
Set type: human proteins that interact, or are predicted to interact, with a virus or viral protein
Resource: http://phipster.org/

Genes (18):
- ATM (ATM serine/threonine kinase)
- BRCA1 (BRCA1 DNA repair associated)
- ELAVL1 (ELAV like RNA binding protein 1)
- FN1 (fibronectin 1)
- GRB2 (growth factor receptor bound protein 2)
- NPM1 (nucleophosmin 1)
- PABPC1 (poly(A) binding protein cytoplasmic 1)
- SFN (stratifin)
- SRC (SRC proto-oncogene, non-receptor tyrosine kinase)
- STAT1 (signal transducer and activator of transcription 1)
- STAT3 (signal transducer and activator of transcription 3)
- VCAM1 (vascular cell adhesion molecule 1)
- YWHAB (tyrosine 3-monooxygenase/tryptophan 5-monooxygenase activation protein beta)
- YWHAE (tyrosine 3-monooxygenase/tryptophan 5-monooxygenase activation protein epsilon)
- YWHAG (tyrosine 3-monooxygenase/tryptophan 5-monooxygenase activation protein gamma)
- YWHAH (tyrosine 3-monooxygenase/tryptophan 5-monooxygenase activation protein eta)
- YWHAQ (tyrosine 3-monooxygenase/tryptophan 5-monooxygenase activation protein theta)
- YWHAZ (tyrosine 3-monooxygenase/tryptophan 5-monooxygenase activation protein zeta)
